Organism: Mus musculus
Source: miEAA, miRTarBase mature

microRNAs (3):
- mmu-miR-1195
- mmu-miR-3089-5p
- mmu-miR-3108-5p

microRNA set: Uevld
